Transcription factor: ZNF391 (zinc finger protein 391)
Species: Homo sapiens
Database: ChEA3 tissue library, circulatory
Content: genes co-expressed with the factor in samples of this tissue

Co-expressed genes (300):
GRIP1, FRG2B, RSPH14, RP11-334A14.2, TNFRSF17, VIM2P, RP11-146F11.2, RTP1, HSFY1, TPT1P2, SLC22A11, MTND5P21, RP11-207F8.1, PIGFP1, PPATP1, RP11-290P14.2, RPL7AP64, RP11-11M20.2, RAET1K, SLC7A10, RP11-777F6.3, PMCHL2, OR7E59P, RP3-399J4.4, GDI2P1,
YY1P1, PPP1R14D, HMGN1P35, GARIN2, RNFT1P2, RP11-64C12.3, GABRB2, CTD-2651B20.4, RP11-694O4.1, GOLGA6L1, RP11-574M7.2, ALPP, ATF4P4, RAET1E, CTD-2372A4.1, LRRIQ3, CTD-2501B8.1, PBOV1, OR13I1P, XPOTP1, ABCC13, PAX1, CTD-2299E8.1, RPL5P6, SLC22A2,
ACTL11P, HSPB1P1, SNTG2, OR7E126P, RD3, RP3-468K18.6, CTD-2349B8.1, NLRP11, CALN1, PRORY, MYADML, ANKRD30BP2, NPM1P26, CALM2P2, ANKRD18EP, AC093698.1, SIAH3, SALL3, POM121B, SLC47A2, AC105339.1, HNRNPCP1, YWHAEP5, RP11-809N15.3, RP11-113C12.2,
KIAA1210, PMCHL1, CYP4F3, UGT2B11, ADAM5, RADIL, HMGN1P10, GTF2IRD2P1, RPL12P1, SLC30A8, FNBP1P1, ALOX15, RNF223, NYAP2, GRIA4, CPLX4, BAG4, CHRNG, BMS1P8, SIGLEC11, FMO1, PLA2G4B, LA16C-3G11.7, FAM182B, CRX,
CNGB1, RP11-123C21.2, LURAP1, FAM3B, RP11-329N22.2, TTC21A, CH17-60O17.11, IGHVII-44-2D, RP11-835E18.4, BNIPL, SPATA21, NCCRP1, RPL9P18, RP11-52B19.10, FAM221B, ALOX12P2, NLRP8, RIOX1, DAQB-143M3.10, AC005752.10, ZC3H11B, RPL7P41, RUNDC3A, TPI1P1, RP11-362F19.2,
AC074141.3, PAX9, RP11-473P24.2, PSMD10P2, ZC2HC1C, C16orf89, NUCLEOLINP1, FGF8, LIX1, SRPK3, CBFB, NIM1K, LYRM9, ZNG1F, MCTS2, RP11-177B4.1, KCNRG, AC015688.3, MRLN, KCNC2, MFSD1P1, LIN28A, RP3-499B10.3, LGALS14, SEZ6,
AARD, AC005086.2, RPL5P23, DMC1, GOLGA6L7, PRTG, CLEC3A, LAMC3, KCNJ11, ZSCAN4, FTLP10, DUXAP7, DYNLT2, SHH, ARHGAP32, C9orf153, TEDDM1, BNIP3P17, AC005281.1, CYP2B6, STAR, FAM74A4, DCX, SCN2B, MTHFSD,
GALNT13, RP11-61N20.3, SERPINB10, ARK2N, MINAR2, CLUHP3, PIPOX, ZNF716, LRRC37A, DEPDC4, RND2, OLAH, RP11-628J14.1, GNAZ, TRAM1L1, SLC15A1, VENTXP4, FABP5P3, ATP8A2, ANKRD22, RP11-613H2.2, PSPN, ZNF169, KRTAP9-6, EYA1,
DPYSL5, MRO, LSM14B, TMPRSS11B, RP11-367E12.4, C1QTNF2, TMEM163, FABP7, CEACAM8, APOBEC3F, CPEB1, RP4-635E18.9, CNTD1, NRG4, METTL16, DPP6, SOCS2, KLHDC1, PSMD12, CFAP263, ZNF492, CHGB, TPM4P1, DFFB, TTPA,
MROH7-TTC4, LILRA5, AGXT, OPRK1, ADAM29, IGKV2D-38, IGLJ4, IGLV3-29, RP11-1072N2.4, RP11-1315F8.2, RP11-132E11.3, RP11-168P6.2, RP11-322N21.2, RP11-336A10.7, RP11-353J17.3, RP11-380I20.2, RP11-657G5.2, RP11-813B8.2, SLC25A18P1, SQSTM1P1, ELOCP14, ELOCP7, CTB-159G17.3, C5orf15, AARS1P1,
ABC12-47043100G14.2, ABHD17AP7, AC003958.6, AC004062.2, AC004866.1, AC005040.3, AC005042.1, AC005176.1, AC005176.3, AC005178.1, AC005626.3, AC005741.2, AC005777.3, AC005794.1, AC006070.12, AC006133.7, AC006328.1, AC006328.9, AC006335.10, AC006390.4, AC006499.9, AC007115.3, AC007322.1, AC007322.3, AC007322.5,
AC007742.3, AC007967.2, AC007967.4, AC008622.1, AC008641.1, AC008984.7, AC009161.1, LINC03052, AC009237.6, AC009477.7, AC009480.4, AC009491.1, AC009892.2, AC009947.5, AC009969.1, AC010086.5, AC010141.1, AC010141.6, AC010141.8, AC010154.2, AC010518.2, AC010518.3, AC011233.2, AC011380.1, AC012005.2
